Organism: Danio rerio
Source: Alliance of Genome Resources curated wild-type expression
Aspect: zebrafish anatomy

Genes expressed here (50):
- ackr5 (atypical chemokine receptor 5): (Segmentation:26+ somites, RNA in situ) PMID:15802528; (Hatching:Long-pec, RNA in situ) PMID:15802528
- adtrp1 (androgen dependent TFPI regulating protein 1): (Pharyngula:Prim-5, RNA in situ) PMID:30571485
- ahr2 (aryl hydrocarbon receptor 2): (Pharyngula:Prim-25, RNA in situ) PMID:12151636
- aqp8a.1 (aquaporin 8a, tandem duplicate 1): (Pharyngula:Prim-5, RNA in situ) PMID:15802528; (Segmentation:26+ somites, RNA in situ) PMID:15802528; 1 more
- bhlhe40 (basic helix-loop-helix family, member e40): (Pharyngula:Prim-15, RNA in situ) PMID:16678499; (Pharyngula:High-pec, RNA in situ) PMID:16678499; 1 more
- bhlhe41 (basic helix-loop-helix family, member e41): (Pharyngula:Prim-15, RNA in situ) PMID:19578937; (Hatching:Long-pec, RNA in situ) PMID:19578937; 2 more
- bmpr2a (bone morphogenetic protein receptor type 2a): (Pharyngula:Prim-25, RNA in situ) PMID:18222420; (Pharyngula:Prim-5, RNA in situ) PMID:18222420
- bmpr2b (bone morphogenetic protein receptor type 2b): (Pharyngula:Prim-25, RNA in situ) PMID:18222420
- ccl25b (C-C motif chemokine ligand 25b): (Adult, RNA in situ) PMID:22842207
- ccm2 (CCM2 scaffold protein): (Larval:Protruding-mouth, RNA in situ) PMID:18951027
- cdh5 (cadherin 5): (Segmentation:26+ somites, RNA in situ) PMID:15802528; (Hatching:Long-pec, RNA in situ) PMID:15802528; 4 more
- clec14a (C-type lectin domain containing 14A): (Hatching:Long-pec, RNA in situ) PMID:15802528
- cnn2 (calponin 2): (Pharyngula:Prim-15, RNA in situ) PMID:16317011; (Pharyngula:Prim-5, RNA in situ) PMID:16317011
- ddit4 (DNA damage inducible transcript 4): (Hatching:Long-pec, RNA in situ) PMID:23300740; (Larval:Protruding-mouth, RNA in situ) PMID:23300740
- ddx18 (DEAD-box helicase 18): (Hatching:Long-pec, RNA in situ) PMID:21653321
- dusp5 (dual specificity phosphatase 5): (Segmentation:26+ somites, RNA in situ) PMID:15802528
- erg (ETS transcription factor ERG): (Hatching:Long-pec, RNA in situ) PMID:19027849
- etsrp (ETS1-related protein): (Segmentation:26+ somites, RNA in situ) PMID:15802528; (Pharyngula:Prim-5, RNA in situ) PMID:31705559; 2 more
- f2r (coagulation factor II thrombin receptor): (Larval:Protruding-mouth, RNA in situ) PMID:21181945; (Pharyngula:Prim-5, RNA in situ) PMID:21181945; 1 more
- fli1 (Fli-1 proto-oncogene, ETS transcription factor): (Pharyngula:Prim-5, RNA in situ) PMID:18842815
- flt4 (fms related receptor tyrosine kinase 4): (Hatching:Long-pec, RNA in situ) PMID:20549735; (Pharyngula:Prim-5, RNA in situ) PMID:23698350; 1 more
- hspa12b (heat shock protein family A (Hsp70) member 12B): (Pharyngula:Prim-25, RNA in situ) PMID:16968741
- hspg2 (heparan sulfate proteoglycan 2): (Pharyngula:Prim-5, RNA in situ) PMID:18426981
- kdrl (kinase insert domain receptor like): (Pharyngula:Prim-5, RNA in situ) PMID:16457800; (Pharyngula:Prim-5, RNA in situ) PMID:15680360; 1 more
- klf2a (KLF transcription factor 2a): (Hatching:Pec-fin, RNA in situ) PMID:33277595
- lrp1aa (low density lipoprotein receptor-related protein 1Aa): (Pharyngula:Prim-25, RNA in situ) PMID:22777006
- mical3a (microtubule associated monooxygenase, calponin and LIM domain containing 3a): (Larval:Protruding-mouth, RNA in situ) PMID:21035094; (Hatching:Long-pec, RNA in situ) PMID:21035094
- micall2b (mical-like 2b): (Pharyngula:Prim-5, RNA in situ) PMID:21035094
- mmd (monocyte to macrophage differentiation-associated): (Pharyngula:Prim-5, RNA in situ) PMID:22814753
- mmd2a (monocyte to macrophage differentiation-associated 2a): (Pharyngula:Prim-5, RNA in situ) PMID:22814753
- mrc1a (mannose receptor, C type 1a): (Hatching:Long-pec, RNA in situ) PMID:29320626; (Juvenile:Days 30-44, RNA in situ) PMID:41488008
- mt2 (metallothionein 2): (Larval:Day 4, RNA in situ) PMID:17269467; (Hatching:Long-pec, RNA in situ) PMID:15276328; 4 more
- nrp1a (neuropilin 1a): (Pharyngula:Prim-15, RNA in situ) PMID:27799363
- pdgfba (platelet derived growth factor subunit Ba): (Pharyngula:Prim-15, RNA in situ) PMID:33277595
- pdlim3b (PDZ and LIM domain 3b): (Pharyngula:Prim-15, RNA in situ) PMID:17045553
- plxnd1 (plexin D1): (Pharyngula:Prim-15, RNA in situ) PMID:27799363
- prkci (protein kinase C, iota): (Larval:Protruding-mouth, RNA in situ) PMID:18951027
- rbp4 (retinol binding protein 4, plasma): (Segmentation:20-25 somites, RNA in situ) PMID:15802528
- sap30l (sap30-like): (Hatching:Long-pec, RNA in situ) PMID:22821512; (Larval:Protruding-mouth, RNA in situ) PMID:22821512; 1 more
- selp (selectin P): (Hatching:Long-pec, RNA in situ) PMID:21151460; (Pharyngula:Prim-5, RNA in situ) PMID:21151460; 1 more
- sox17 (SRY-box transcription factor 17): (Pharyngula:Prim-5, RNA in situ) PMID:21726513
- stab1 (stabilin 1): (Hatching:Long-pec, RNA in situ) PMID:29320626
- stab2 (stabilin 2): (Pharyngula:Prim-25, RNA in situ) PMID:19504456; (Pharyngula:Prim-5, RNA in situ) PMID:19504456; 1 more
- stat1b (signal transducer and activator of transcription 1b): (Pharyngula:Prim-15, RNA in situ) PMID:21914475; (Hatching:Long-pec, RNA in situ) PMID:21914475
- tac1 (tachykinin precursor 1): (Hatching:Long-pec, RNA in situ) PMID:23528978
- tbx2a (T-box transcription factor 2a): (Hatching:Long-pec, RNA in situ) PMID:24130849
- tie1 (tyrosine kinase with immunoglobulin-like and EGF-like domains 1): (Hatching:Long-pec, RNA in situ) PMID:10885753
- tjp1b (tight junction protein 1b): (Hatching:Long-pec, RNA in situ) PMID:17632043
- tjp2a (tight junction protein 2a (zona occludens 2)): (Hatching:Long-pec, RNA in situ) PMID:17632043
- tjp3 (tight junction protein 3): (Hatching:Long-pec, RNA in situ) PMID:17632043

Structure: common cardinal vein
Bilaterally paired longitudinal vein; the anterior cardinal returns blood from the head, and the posterior cardinal returns it from the trunk; these two vessels join together on each side as the common cardinal vein (duct of Cuvier; misnamed the vitelline vein) that leads across the yolk cell to the heart's sinus venosus.
Identifier: ZFA:0000186
Synonyms: duct of Cuvier
Parent terms: is a anatomical entity; is a vein; part of cardinal system; part of trunk vasculature
